Phenotype: Overfolded helix
Species: Homo sapiens
Database: Human Phenotype Ontology gene annotations
Description: A condition in which the helix is folded over to a greater degree than normal. That is, excessive curling of the helix edge, whereby the free edge is parallel to the plane of the ear.
Identifier: HP:0000396
Synonyms: Over-folded helices; Overfolded ears; Overfolded helices
Parent terms: is a Abnormally folded helix
Child terms with annotated genes: Overfolding of the superior helices (6)

Genes with this phenotype in their diseases (88):
- ACTB (actin beta): Baraitser-Winter syndrome 1 (OMIM:243310); ACTB-associated syndromic thrombocytopenia (OMIM:620475, 1/6)
- AGO2 (argonaute RISC catalytic component 2): Lessel-Kreienkamp syndrome (OMIM:619149, 1/21)
- AHDC1 (AT-hook DNA binding motif containing 1): AHDC1-related intellectual disability - obstructive sleep apnea - mild dysmorphism syndrome (OMIM:615829, 2/13)
- AMER1 (APC membrane recruitment protein 1): osteopathia striata with cranial sclerosis (OMIM:300373)
- AMMECR1 (AMMECR nuclear protein 1): midface hypoplasia, hearing impairment, elliptocytosis, and nephrocalcinosis (OMIM:300990)
- ARVCF (ARVCF delta catenin family member): 22q11.2 deletion syndrome (ORPHA:567, frequent)
- ASXL2 (ASXL transcriptional regulator 2): Shashi-Pena syndrome (OMIM:617190, 1/6)
- BCL11A (BCL11 transcription factor A): Dias-Logan syndrome (OMIM:617101)
- BCOR (BCL6 corepressor): microphthalmia, syndromic 1 (OMIM:309800)
- BHLHA9 (basic helix-loop-helix family member a9): Tibial aplasia-ectrodactyly syndrome (ORPHA:3329, occasional)
- CBL (Cbl proto-oncogene): CBL-related disorder (OMIM:613563, 1/3)
- CDK13 (cyclin dependent kinase 13): congenital heart defects, dysmorphic facial features, and intellectual developmental disorder (OMIM:617360, 1/7)
- CHD7 (chromodomain helicase DNA binding protein 7): CHARGE syndrome (ORPHA:138, very frequent)
- CHUK (component of inhibitor of nuclear factor kappa B kinase complex): Bartsocas-Papas syndrome 2 (OMIM:619339, 1/1)
- CLIC2 (CLIC family member 2): X-linked intellectual disability-cardiomegaly-congestive heart failure syndrome (ORPHA:324410, frequent)
- COMT (catechol-O-methyltransferase): 22q11.2 deletion syndrome (ORPHA:567, frequent)
- CPT2 (carnitine palmitoyltransferase 2): carnitine palmitoyl transferase II deficiency, neonatal form (OMIM:608836)
- CREBBP (CREB binding lysine acetyltransferase): Menke-Hennekam syndrome 1 (OMIM:618332, 9/24)
- CSNK2A1 (casein kinase 2 alpha 1): Okur-Chung neurodevelopmental syndrome (OMIM:617062, 2/5)
- CSPP1 (centrosome and spindle pole associated protein 1): Joubert syndrome with Jeune asphyxiating thoracic dystrophy (ORPHA:397715, occasional)
- CTCF (CCCTC-binding factor): CTCF-related neurodevelopmental disorder (OMIM:615502, 3/46)
- DACT1 (dishevelled binding antagonist of beta catenin 1): Townes-Brocks syndrome 2 (OMIM:617466, 2/5); Townes-Brocks syndrome (ORPHA:857, frequent)
- DDX6 (DEAD-box helicase 6): intellectual developmental disorder with impaired language and dysmorphic facies (OMIM:618653, 2/4)
- EBF3 (EBF transcription factor 3): hypotonia, ataxia, and delayed development syndrome (OMIM:617330, 2/3)
- EBP (EBP cholestenol delta-isomerase): MEND syndrome (OMIM:300960, 1/1)
- EFTUD2 (elongation factor Tu GTP binding domain containing 2): mandibulofacial dysostosis-microcephaly syndrome (OMIM:610536); Mandibulofacial dysostosis-microcephaly syndrome (ORPHA:79113, frequent)
- ERF (ETS2 repressor factor): Chitayat syndrome (OMIM:617180, 1/6)
- FANCB (FA complementation group B): Fanconi anemia complementation group B (OMIM:300514, 1/6)
- FOXP2 (forkhead box P2): Isolated childhood apraxia of speech (ORPHA:209908, very rare)
- FREM1 (FRAS1 related extracellular matrix 1): BNAR syndrome (OMIM:608980, 1/2)
- FZD2 (frizzled class receptor 2): autosomal dominant omodysplasia (OMIM:164745, 1/2)
- GNB1 (G protein subunit beta 1): Global developmental delay-neuro-ophthalmological abnormalities-seizures-intellectual disability syndrome (ORPHA:488613, very rare); intellectual developmental disorder, autosomal dominant 42 (OMIM:616973, 1/13)
- GON4L (gon-4 like): Li-Takada-Miyake syndrome (OMIM:621212, 2/3)
- GP1BB (glycoprotein Ib platelet subunit beta): 22q11.2 deletion syndrome (ORPHA:567, frequent)
- HIRA (histone cell cycle regulator): 22q11.2 deletion syndrome (ORPHA:567, frequent)
- HOXA2 (homeobox A2): bilateral microtia-deafness-cleft palate syndrome (OMIM:612290, 3/3)
- HSPG2 (heparan sulfate proteoglycan 2): Schwartz-Jampel syndrome type 1 (OMIM:255800, 1/3); Schwartz-Jampel syndrome (ORPHA:800, frequent)
- HYAL2 (hyaluronidase 2): Muggenthaler-Chowdhury-Chioza syndrome (OMIM:621063, 1/5)
- JKAMP (JNK1/MAPK8 associated membrane protein): neurodevelopmental disorder with seizures and impaired intellectual and language development (OMIM:621533, 1/1)
- JMJD1C (jumonji domain containing 1C): 22q11.2 deletion syndrome (ORPHA:567, frequent)
- KANSL1 (KAT8 regulatory NSL complex subunit 1): Koolen-de Vries syndrome (OMIM:610443)
- KCTD1 (potassium channel tetramerization domain containing 1): scalp-ear-nipple syndrome (OMIM:181270, 16/19)
- KDM2B (lysine demethylase 2B): neurodevelopmental disorder with congenital cardiac defects and variable renal and ocular abnormalities (OMIM:621474, 2/9)
- KIAA0586 (KIAA0586): Joubert syndrome with Jeune asphyxiating thoracic dystrophy (ORPHA:397715, occasional)
- KMT2D (lysine methyltransferase 2D): choanal atresia-athelia-hypothyroidism-delayed puberty-short stature syndrome (OMIM:620186, 2/9)
- LONP1 (lon peptidase 1, mitochondrial): CODAS syndrome (ORPHA:1458, very frequent)
- LZTR1 (leucine zipper like post translational regulator 1): Noonan syndrome 2 (OMIM:605275, 3/20)
- MAPRE2 (microtubule associated protein RP/EB family member 2): skin creases, congenital symmetric circumferential, 2 (OMIM:616734, 2/4)
- MARK2 (microtubule affinity regulating kinase 2): autosomal dominant intellectual developmental disorder 76 (OMIM:621285, 1/6)
- NAA10 (N-alpha-acetyltransferase 10, NatA catalytic subunit): microphthalmia, syndromic 1 (OMIM:309800)
- NARS1 (asparaginyl-tRNA synthetase 1): neurodevelopmental disorder with microcephaly, impaired language, epilepsy, and gait abnormalities (OMIM:619092, 1/8)
- NFIA (nuclear factor I A): brain malformations with or without urinary tract defects (OMIM:613735, 1/1)
- NFIX (nuclear factor I X): Marshall-Smith syndrome (OMIM:602535, 1/2)
- PGM2L1 (phosphoglucomutase 2 like 1): neurodevelopmental disorder with hypotonia, dysmorphic facies, and skin abnormalities (OMIM:620191, 2/8)
- PIGA (phosphatidylinositol glycan anchor biosynthesis class A): multiple congenital anomalies-hypotonia-seizures syndrome 2 (OMIM:300868, 1/2)
- PIGB (phosphatidylinositol glycan anchor biosynthesis class B): developmental and epileptic encephalopathy, 80 (OMIM:618580, 3/9)
- PIGL (phosphatidylinositol glycan anchor biosynthesis class L): CHIME syndrome (OMIM:280000, 1/2)
- PIGN (phosphatidylinositol glycan anchor biosynthesis class N): Multiple congenital anomalies-hypotonia-seizures syndrome (ORPHA:280633, occasional); multiple congenital anomalies-hypotonia-seizures syndrome 1 (OMIM:614080)
- POGZ (pogo transposable element derived with ZNF domain): intellectual disability-microcephaly-strabismus-behavioral abnormalities syndrome (OMIM:616364, 6/15)
- PPP1CB (protein phosphatase 1 catalytic subunit beta): Noonan syndrome-like disorder with loose anagen hair 2 (OMIM:617506, 1/8)
- PPP2R3C (protein phosphatase 2 regulatory subunit B''gamma): gonadal dysgenesis, dysmorphic facies, retinal dystrophy, and myopathy (OMIM:618419, 4/4)
- PYCR2 (pyrroline-5-carboxylate reductase 2): PYCR2-related microcephaly-progressive leukoencephalopathy (ORPHA:481152, occasional)
- RECQL4 (RecQ like helicase 4): Rothmund-Thomson syndrome type 2 (OMIM:268400, 1/2)
- RNU4-2 (RNA, U4 small nuclear 2): neurodevelopmental disorder with hypotonia, brain anomalies, distinctive facies, and absent language (OMIM:620851, 5/49)
- RNU5B-1 (RNA, U5B small nuclear 1): neurodevelopmental disorder with seizures and joint laxity (OMIM:621302, 2/4)
- RPS23 (ribosomal protein S23): brachycephaly, trichomegaly, and developmental delay (OMIM:617412, 1/2)
- RREB1 (ras responsive element binding protein 1): 22q11.2 deletion syndrome (ORPHA:567, frequent)
- SALL1 (spalt like transcription factor 1): Townes-Brocks syndrome (ORPHA:857, frequent)
- SCARF2 (scavenger receptor class F member 2): van den Ende-Gupta syndrome (OMIM:600920, 4/6)
- SEC24C (SEC24 homolog C, COPII component): 22q11.2 deletion syndrome (ORPHA:567, frequent)
- SEMA3E (semaphorin 3E): CHARGE syndrome (ORPHA:138, very frequent)
- SLC26A2 (solute carrier family 26 member 2): Diastrophic dysplasia (ORPHA:628, frequent)
- SMC1A (structural maintenance of chromosomes 1A): developmental and epileptic encephalopathy, 85, with or without midline brain defects (OMIM:301044, 1/10)
- TASP1 (taspase 1): Suleiman-El-Hattab syndrome (OMIM:618950, 2/4)
- TBX1 (T-box transcription factor 1): 22q11.2 deletion syndrome (ORPHA:567, frequent)
- TBX2 (T-box transcription factor 2): vertebral anomalies and variable endocrine and T-cell dysfunction (OMIM:618223, 1/4)
- TCF3 (transcription factor 3): agammaglobulinemia 8b, autosomal recessive (OMIM:619824, 2/2)
- TFAP2A (transcription factor AP-2 alpha): branchiooculofacial syndrome (OMIM:113620)
- TGFB3 (transforming growth factor beta 3): Rienhoff syndrome (OMIM:615582, 1/1)
- TRIO (trio Rho guanine nucleotide exchange factor): intellectual developmental disorder, autosomal dominant 44, with microcephaly (OMIM:617061, 1/14)
- TUBB (tubulin beta class I): skin creases, congenital symmetric circumferential, 1 (OMIM:156610, 1/3)
- TWIST1 (twist family bHLH transcription factor 1): Sweeney-Cox syndrome (OMIM:617746, 1/2)
- UFD1 (ubiquitin recognition factor in ER associated degradation 1): 22q11.2 deletion syndrome (ORPHA:567, frequent)
- VPS51 (VPS51 subunit of GARP complex): pontocerebellar hypoplasia, type 13 (OMIM:618606, 1/1)
- ZFX (zinc finger protein X-linked): intellectual developmental disorder, X-linked, syndromic 37 (OMIM:301118, 1/18)
- ZMYND11 (zinc finger MYND-type containing 11): intellectual developmental disorder, autosomal dominant 30, with speech delay and behavioral abnormalities (OMIM:616083, 1/7)
- ZNF462 (zinc finger protein 462): Weiss-Kruszka syndrome (OMIM:618619, 1/24)
- ZSCAN10 (zinc finger and SCAN domain containing 10): otofacial neurodevelopmental syndrome (OMIM:620910, 3/3)

Genes in whose patients this phenotype was looked for and not seen (2):
- KDM6A (lysine demethylase 6A): Kabuki syndrome 1 (OMIM:147920, 0/1)
- KMT2D : Kabuki syndrome 1 (OMIM:147920, 0/1)

Further genes annotated to more specific terms (5):
GNAI3, CACHD1, PLCB4, FGFR2, BICRA
